Gene list: megalencephalic leukoencephalopathy with subcortical cysts
Species: Homo sapiens
Database: Harmonizome dataset OMIM Gene-Disease Associations
Description: Megalencephalic leukoencephalopathy with subcortical cysts (MLC) is a form of leukodystrophy that is characterized by infantile-onset macrocephaly, often with mild neurologic symptoms at presentation (such as mild motor delay), which worsen over years to poor ambulation, falls, ataxia, spasticity, increasing seizures and cognitive decline. Brain magnetic resonance imaging (MRI) reveals diffusely abnormal and mildly swollen white matter as well as subcortical cysts in the anterior temporal and frontoparietal regions. (Orphanet Rare Disease Ontology, Orphanet_2478)
Link: http://www.omim.org/entry/604004
Set type: phenotype
Association: gene-phenotype associations by literature evidence for phenotype-causing gene mutations
Measurement: association by literature curation

Genes (1):
- MLC1 (modulator of VRAC current 1)
